Ulk1
Mus musculus, miEAA, miRTarBase mature

microRNAs (9):
- mmu-miR-3064-3p
- mmu-miR-26a-5p
- mmu-miR-693-5p
- mmu-miR-297a-5p
- mmu-miR-665-3p
- mmu-miR-17-5p
- mmu-miR-324-3p
- mmu-miR-149-5p
- mmu-miR-3058-5p
